R2stL
Caenorhabditis elegans, Alliance of Genome Resources curated wild-type expression

Post-embryonic cell of pedigree V6L.papapapp, male sensory rays, structural cell.

Identifier: WBbt:0004038
Synonyms: V6L.papapapp
Parent terms: is a post-embryonic cell; is a ray structural cell; part of ray 2 left

Genes expressed here (4):
- mab-7 (Protein male abnormal 7): (Nematoda Life Stage, in situ reporter) PMID:17959165
- ram-5 (ZP domain-containing protein): (Nematoda Life Stage, in situ reporter) PMID:10899109
- sin-3 (Paired amphipathic helix protein sin-3): (Nematoda Life Stage, in situ reporter) PMID:17506990
- unc-130 (Forkhead box protein unc-130): (Nematoda Life Stage, in situ reporter) PMID:11018016
